Organism: Homo sapiens
Source: Enrichr library huMAP
Set type: proteins that physically interact with the named protein or belong to its complex
Resource: http://proteincomplexes.org/

Genes (10):
- DDX5 (DEAD-box helicase 5)
- H3-3A (H3.3 histone A)
- MBD3 (methyl-CpG binding domain protein 3)
- MSH2 (mutS homolog 2)
- RBM39 (RNA binding motif protein 39)
- RNPS1 (RNA binding protein with serine rich domain 1)
- SRRM2 (serine/arginine repetitive matrix 2)
- SRSF6 (serine and arginine rich splicing factor 6)
- SRSF7 (serine and arginine rich splicing factor 7)
- TRA2B (transformer 2 beta homolog)

Gene list: MSH6
